mRNA cleavage (GO:0006379)
Caenorhabditis elegans, WormEnrichr library GO Biological Process GeneRIF

Set type: genes linked to the term through PubMed papers that mention both

Genes (22):
- alg-1 (Protein argonaute-1)
- alg-2 (Protein argonaute-1)
- asna-1 (ATPase asna-1)
- car-1 (Protein LSM14 homolog car-1)
- ced-3 (Cell death protein 3 subunit p17)
- ced-4 (Cell death protein 4)
- cgh-1 (ATP-dependent RNA helicase cgh-1)
- csr-1 (Piwi domain-containing protein)
- dcap-1 (mRNA-decapping enzyme 1)
- dcs-1 (5'-(N(7)-methyl 5'-triphosphoguanosine)-;m7GpppX diphosphatase)
- eri-1 (3'-5' exonuclease eri-1)
- feh-1 (Amyloid beta A4 precursor protein-binding family B member 2-like;Protein Fe65 homolog)
- gld-1 (Female germline-specific tumor suppressor gld-1)
- ife-1 (Eukaryotic translation initiation factor 4E-1;eIF-4F 25 kDa subunit)
- ifg-1 (MIF4G domain-containing protein)
- mir-249 (ncRNA)
- mrg-1 (Mortality factor related protein 1)
- rde-1 (Piwi domain-containing protein)
- rde-12 (DEAD-box ATP-dependent RNA helicase rde-12)
- rde-4 (DRBM domain-containing protein)
- rde-8 (RNase NYN domain-containing protein)
- unc-60 (Actin-depolymerizing factor 2)
